# LS123

Organism: Homo sapiens
Source: Harmonizome dataset CCLE Cell Line Gene Mutation Profiles
Set type: cell line
Association: gene-cell line associations by mutation of gene in cell line
Measurement: gene mutation by hybrid capture sequencing

Genes (96):
APC, PGGT1B, NFIA, CSPP1, ADAM17, ILK, ACVRL1, STK31, VEGFC, RPS6KL1, RECQL4, CNTN6, DCLK1, IL21R, HNF1A, TP53, PRKCQ, CD79B, RAPGEF2, ACVR2A, SMAD4, AKAP12, BRD4, PPP3R1, ITPR2,
FLI1, KRAS, CREB3L2, GLI2, PTPRT, DOCK3, NPM1, MAML3, AAK1, ATP11A, BCR, TRIM33, GUCY2C, CLTCL1, PRKDC, ATRX, MAP2K1, CHD1, TLN1, AKAP9, FBN1, KIAA1549, AIFM3, NCAM1, NR1H2,
NCOA3, RPS6KA1, STK25, EML4, ETV1, GRIA3, FN1, MECOM, MAP3K20, PAX3, BLM, PIK3C2G, IGF1R, NEK3, ZNF423, NUDT10, PRKG1, RBPJ, EP300, ZFP69B, ABL2, TOP2B, ALS2, MAP3K14, TNF,
ALPK2, EPHA6, KMT2C, TRRAP, TNFRSF4, CCR4, RFC4, CEP43, THRAP3, PDGFRA, STK24, CACNB2, RASGRF1, MAP3K1, TMEM123, RIMS2, ADGRG4, ITGAV, FGFR3, NOTCH2, MAPKBP1
